Organism: Homo sapiens
Source: Harmonizome dataset Phosphosite Textmining Biological Term Annotations
Set type: biological term
Association: protein-biological term associations by occurrence of biological term in abstracts of publications describing phosphosite on protein
Measurement: association by text-mining

Genes (79):
ADCY6, ADRB2, AKAP1, AKT1, AQP2, ARHGAP35, ARHGDIB, ATP1A1, BCL2, CACNA1E, CARD11, CASR, CCR5, CD3G, CEACAM1, CFLAR, CLCN1, CNN1, CYP1A1, CYSLTR1, DRD2, EIF4EBP1, FOXO3, GJA1, GRIA1,
GRIK1, GRIN1, GRK2, GRM7, GSK3B, HNRNPK, HOXA9, HRH1, ITGB2, KCNJ1, KCNK10, LIMK2, LMNB1, LTB4R, MAPK1, MAPK3, MAPK9, MARCKS, MYBPC3, MYOG, NFE2L2, NOS3, NR2C1, OPRD1, OPRM1,
P2RY1, PFN1, PITPNB, PPP1R14A, PRKAA1, PRKD1, PRKD2, PTK2, PXN, RAF1, RASGRP1, RASGRP3, RGS9, RPS6KB2, SCN5A, SLC14A2, SLC24A2, SLC5A6, SLC6A12, SLC6A2, SYK, SYT6, THOC5, TNNI3, TRPV1,
TRPV5, UGT1A10, UGT1A7, VDR

Set: pkc-mediated
